microRNA set: KLK11
Species: Homo sapiens
Database: miEAA, miRTarBase mature

microRNAs (1):
hsa-miR-335-5p
